Organism: Homo sapiens
Source: KEA3, PhosphoSitePlus 2021 library
Content: substrates from PhosphoSitePlus

Substrates (4):
PRKAA1, ARHGDIA, CDK16, TSC2

Kinase: BRSK2 (BR serine/threonine kinase 2)
